procephalic segment
Drosophila melanogaster, Alliance of Genome Resources curated wild-type expression

A segment that is anterior to the gnathal segments.

Identifier: FBbt:00000007
Synonyms: pregnathal segment; preoral segment
Parent terms: is a head segment
Child terms with annotated genes: ocular segment (131); labral segment (165); antennal segment (625); intercalary segment (76); embryonic procephalic segment (137); larval procephalic segment (359); adult procephalic segment (381)
Further genes annotated only to more specific terms: 775

Genes expressed here (34):
- ac (achaete): (embryonic stage, transcript expression) PMID:16453781
- alphaTub67C (alpha-Tubulin at 67C): (embryonic stage 6, in situ reporter) PMID:17457927; (embryonic stage 7, in situ reporter) PMID:17457927; 1 more
- anon-84Bd (anon-84Bd): (embryonic stage 6, northern) PMID:16453653
- ara (araucan): (embryonic stage, RNA in situ) PMID:8620542
- bi (bifid): (embryonic stage 8, in situ reporter) PMID:9108065; (embryonic stage 8, RNA in situ) PMID:8325232; 2 more
- Btk (Bruton tyrosine kinase): (embryonic stage 8, RNA in situ) PMID:2129225; (early extended germ band stage, RNA in situ) PMID:2129225; 3 more
- caup (caupolican): (embryonic stage, RNA in situ) PMID:8620542
- croc (crocodile): (embryonic stage 9, RNA in situ) PMID:19196336
- disco (disconnected): (embryonic stage 14, immunohistochemistry) PMID:1901263; (embryonic stage 11, RNA in situ) PMID:1901263; 5 more
- Doa (Darkener of apricot): (embryonic stage 10, RNA in situ) PMID:11014821; (embryonic stage 11, RNA in situ) PMID:11014821
- dpp (decapentaplegic): (embryonic stage 13, transcript expression) PMID:1908769; (embryonic stage 15, in situ reporter) PMID:1908769; 1 more
- ds (dachsous): (embryonic stage 6, in situ reporter) PMID:7601355
- elav (embryonic lethal abnormal vision): (embryonic stage 6, in situ reporter) PMID:17457927; (embryonic stage 8, in situ reporter) PMID:17457927; 1 more
- emc (extra macrochaetae): (embryonic stage 13, RNA in situ) PMID:7956831
- ems (empty spiracles): (embryonic stage 7, RNA in situ) PMID:1376248; (embryonic stage 12, RNA in situ) PMID:1376248; 13 more
- H (Hairless): (embryonic stage, transcript expression) PMID:1516831; (embryonic stage, RNA in situ) PMID:1516831
- hh (hedgehog): (embryonic stage, RNA in situ) PMID:1280560
- ImpL2 (Ecdysone-inducible gene L2): (embryonic stage 16, immunohistochemistry) PMID:8306886; (embryonic stage 17, immunohistochemistry) PMID:8306886
- klu (klumpfuss): (embryonic stage 11, immunohistochemistry) PMID:9192868; (embryonic stage 14, immunohistochemistry) PMID:9192868; 8 more
- l(1)sc (lethal of scute): (embryonic stage, transcript expression) PMID:16453781
- lab (labial): (embryonic stage 9, immunohistochemistry) PMID:2566560; (embryonic stage 10, immunohistochemistry) PMID:2566560; 2 more
- mod (modulo): (embryonic stage 9, protein expression) PMID:1425581
- Mvl (Malvolio): (embryonic stage 10, in situ reporter) PMID:7621816; (embryonic stage 10, northern) PMID:7621816
- noc (no ocelli): (embryonic stage 8, northern) PMID:8289824; (early extended germ band stage, northern) PMID:8289824; 10 more
- oc (ocelliless): (embryonic stage 7, RNA in situ) PMID:8798143
- otk (off-track): (embryonic stage 11, immunohistochemistry) PMID:1371458
- pan (pangolin): (embryonic stage 13, RNA in situ) PMID:9039917
- PRL-1 (PRL-1 phosphatase): (embryonic stage 16, RNA in situ) PMID:23641863
- sc (scute): (embryonic stage, RNA in situ) PMID:16453781
- Six4 (Six4): (embryonic stage, RNA in situ) PMID:10381573
- Smyd4-1 (SET and MYND domain containing, class 4, member 1): (embryonic stage 9, RNA in situ) PMID:26230726
- Smyd4-4 (SET and MYND domain containing, class 4, member 4): (embryonic stage 9, RNA in situ) PMID:26230726
- vvl (ventral veins lacking): (embryonic stage 11, immunohistochemistry) PMID:7828848; (embryonic stage 10, immunohistochemistry) PMID:7828848
- wg (wingless): (embryonic stage 10, northern) PMID:3111720
